# ZNF883 (zinc finger protein 883)

Organism: Homo sapiens
Source: ChEA3 tissue library, pancreas
Content: genes co-expressed with the factor in samples of this tissue

Co-expressed genes (300):
TCEAL7, LRRC75A, BRK1, RP11-385J1.3, RPL14, UFSP2, RP11-758I14.3, JAGN1, PABIR1, RPL15, CYB5A, CHMP5, ATP5MC2, RP11-195F19.5, DECR1, FKBP7, FSCN3, FAM229B, FUNDC1, RPL17-C18orf32, NBDY, SH3YL1, RP11-722G7.1, CCDC152, DCTN6,
ATG10, TCEAL8, MRPS33, RNF146, CIMIP6, UBA52, DMRTA1, SUPT4H1, RPL23AP49, DMAC1, COX7A2L, SDHC, ARLN, RNF170, NAP1L6P, CEP15, ATP5F1AP2, LYRM9, MGST2, ZNF90, RP11-558O12.1, ZBED11, SMDT1, KRT222, HMGN3,
SMIM20, NKAPL, HDHD2, MCMDC2, GSTA4, CTC-260F20.3, NDUFB9P3, SPINK2, RP1-37E16.12, OR7E28P, DEMA1, NDUFA5, RAB3A, PIGF, RPL31P59, CMTM8, SERF1A, ZSWIM7, NUDT2, FAM133DP, NMRK1, ACYP2, RPS6, RP11-864N7.2, IMMP2L,
BEX5, RPL32, RPL32P34, SMIM30, TM2D2, RPS4X, ARL3, BEX4, DMRTC1B, FGF7, SPCS1, KRT10-AS1, RSPH9, QDPR, LCMT1, NIPSNAP3A, SMIM7, PIN4, SLC25A52, RP11-111F5.5, ABRACL, AUH, PIGP, SPDYA, CASP6,
RNF7, GGPS1, ERICH5, ATP6V1C2, CTD-2550O8.5, PRXL2A, DDTL, RP11-208P4.1, SMIM11, FTLP4, THTPA, CHCHD7, C18orf32, TCEAL9, SAYSD1, TNFAIP6, NACA4P, TMEM42, TOMM7, GABARAP, PACRG, SLC25A4, RPL21, BMS1P11, COMMD6,
CTD-2302E22.1, RPL10AP3, PDGFRL, THOC7, DGCR6, RPL34, HPF1, LAMTOR3, DNAJC18, SMIM19, TMEM50A, RP3-393E18.1, UQCC2, BMS1P9, NPC2, EIF1B, PPIC, TSR2, RBX1, YBEY, C1orf210, SMIM26, SURF1, CDC26, TCEAL1,
MPC1, LSMEM2, ATP6V0E1, LRRC69, CNTD1, SDF2, NTAQ1, HOPX, RPL22L1, RP11-170N16.1, FDX2, IGLL1, CCDC110, SPCS2, PIPOX, CTD-2207O23.10, SAT2, EIF5P2, MED4, COMMD3, TSLP, ACTR10, ORMDL2, C11orf52, COX16,
TMEM17, TMEM14A, MTIF3, PRRG2, BMPR1B, FANCF, SDHAF2, RP11-691N7.6, C1D, SAP18, COMMD8, MRLN, AP000568.2, FUNDC2, ZNF22, PHYH, TMBIM4, CMC1, GNG10, NUDT7, CD302, BLOC1S1, RPL12, RWDD1, NUPR2,
CD200, PCP4, KRABD1, RPL36A-HNRNPH2, MCEE, OCIAD2, NECAB1, CTC-559E9.2, OSTC, NOAZFP, C7orf25, ZNF404, NDUFB6, THYN1, TMEM258, COX7C, STMP1, ZNF826P, MAGEH1, PKIB, LSM6, PLGRKT, COA5, LACTB2, ZNF204P,
ARMCX7P, ZNG1B, NSG1, CNBD2, SREK1IP1, NTNG1, KBTBD3, IDNK, CRYGD, AL592183.1, GOLT1A, PNPLA4, RPL12P37, SCGB2A1, FAM162A, ARL6IP5, MAFF, GNG7, MTHFS, SHISAL2B, ZNF706, DPH3, AGA, RP11-217O12.1, MGST3,
NFU1, MRPL27, CRH, ALKBH7, SYCE3, WWOX, AL928654.7, NSL1, CISD3, ACOT13, ANAPC16, RP11-460G11.2, AC018892.9, DAPL1, BTD, HIGD2A, OARD1, ZNF830, RPL12P39, RMND1, DCTN3, TRIQK, POLR2J, RGN, RNASEK-C17orf49,
DYNC2LI1, SMCO4, MTRES1, NTPCR, AIG1, PTRHD1, PDCL, NSMCE3, MEAF6, UQCC6, RIIAD1, MTX2, MYL6B, LENG1, UBE2B, VMA22, TMEM128, PSENEN, SDHAF4, SNU13, SMAP1, KCNMB2, SCCPDH, EIF3H, RTL8B
